microRNA set: mitochondrion to lysosome transport
Species: Homo sapiens
Database: miEAA, miRPathDB GO Biological process mature

microRNAs (1):
- hsa-miR-27a-3p
